microRNA set: developmental process involved in reproduction (GO:0003006)
Species: Mus musculus
Database: miEAA, GO Annotations indirect mature

microRNAs (13):
mmu-miR-122-5p mmu-miR-129-5p mmu-miR-30a-5p mmu-miR-30b-5p mmu-miR-30c-5p mmu-miR-30d-5p mmu-miR-30e-5p mmu-miR-3108-5p mmu-miR-340-5p mmu-miR-362-5p mmu-miR-384-5p mmu-miR-504-5p mmu-miR-758-3p
